# estrogen receptor-positive breast cancer

Organism: Caenorhabditis elegans
Source: Alliance of Genome Resources disease annotations
Evidence codes: IEA electronic annotation

A hormone receptor-positive breast cancer that is characterized by the presence of estrogen receptors.

Associated genes (2):
- adm-2 (Disintegrin and metalloproteinase domain-containing protein adm-2): implicated via orthology, IEA based on ADAM28 (Hsa)
- age-1 (Phosphatidylinositol 3-kinase age-1): implicated via orthology, IEA based on PIK3CA (Hsa)

Identifier: DOID:0060075
Parent terms: is a hormone receptor-positive breast cancer
